Organism: Rattus norvegicus
Source: Rat Genome Database disease ontology annotations
Evidence codes: ISO sequence orthology

Genes annotated directly (2):
- Anapc1 (anaphase promoting complex subunit 1): ISO from ClinVar PMID:25741868
- Recql4 (RecQ like helicase 4): ISO from OMIM; ISO from ClinVar PMID:10319867

Disease: Rothmund-Thomson Syndrome Type 2
Identifier: DOID:9005992
Synonyms: Rothmund-Thomson syndrome 2; RTS2
Parent terms: is a Rothmund-Thomson syndrome
